PMC4731966-13195 2015 167 MOESM9 ESM.xlsx-SANA TNF Signaling up-Unnamed 1
Homo sapiens, Enrichr library Rummagene signatures

Study: PMC4731966
Set type: gene sets mined from supplementary tables of open-access papers
Resource: https://rummagene.com/

Labelled up (73):
ACKR3, APOL1, APOL2, APOL3, APOL4, ATP13A3, BIRC3, BPGM, C1QTNF1, C1S, CASP1, CCL11, CCL13, CCL2, CCL20, CCL7, CCL8, CSF1, CTHRC1, CX3CL1, CXCL1, CXCL10, CXCL11, CXCL2, CXCL3,
DNAJA1, FTH1, GBP1, GBP2, GBP3, ICAM1, ICOSLG, IFI30, IFI44L, IFIH1, IFIT1, IFIT1B, IL7R, INHBA, LAMB3, LGALS3BP, LGALS9, LGALS9B, LGALS9C, LIPG, MMP10, MMP3, MX1, MX2, NFKBIA,
OAS2, OXR1, PARP14, PLA1A, RABL3, RHOB, RIPK2, SAMD9L, SAMHD1, SAT1, SERPINE1, SLC15A3, SLC7A2, SMAD3, SOD2, SPAG9, SSPN, TAPBP, TLR2, TNFAIP2, TNIP1, UBD, VCAM1
